u
Homo sapiens, Enrichr library Jensen TISSUES

Set type: genes or proteins expressed in a tissue or cell type
Resource: http://tissues.jensenlab.org/

Genes (10):
- ADAR (adenosine deaminase RNA specific)
- EIF2S1 (eukaryotic translation initiation factor 2 subunit alpha)
- GYPB (glycophorin B (MNS blood group))
- HDAC10 (histone deacetylase 10)
- PIGK (phosphatidylinositol glycan anchor biosynthesis class K)
- PIGT (phosphatidylinositol glycan anchor biosynthesis class T)
- PIGU (phosphatidylinositol glycan anchor biosynthesis class U)
- SLC30A2 (solute carrier family 30 member 2)
- SLC39A4 (solute carrier family 39 member 4)
- TMCC2 (transmembrane and coiled-coil domain family 2)
